Organism: Xenopus tropicalis
Source: Gene Ontology annotations
Aspect: biological process
Evidence codes: IBA biological aspect of ancestor

Genes annotated directly (3):
- vegfa (vascular endothelial growth factor A): involved in, IBA
- vegfb (vascular endothelial growth factor B): involved in, IBA
- vegfd (vascular endothelial growth factor D): involved in, IBA

GO term: positive regulation of mast cell chemotaxis
Any process that increases the rate, frequency or extent of mast cell chemotaxis. Mast cell chemotaxis is the movement of a mast cell in response to an external stimulus.
Identifier: GO:0060754
Parent terms: is a positive regulation of leukocyte chemotaxis; is a regulation of mast cell chemotaxis
Regulates: positively regulates mast cell chemotaxis
